# aminopurvalanol A

Organism: Homo sapiens
Source: DSigDB
Evidence: PubChem bioassay activity

Targets (5):
- CYP1A2 (cytochrome P450 family 1 subfamily A member 2)
- CYP2C9 (cytochrome P450 family 2 subfamily C member 9): Potency 19.9526 uM
- CYP3A4 (cytochrome P450 family 3 subfamily A member 4): Potency 0.3162 uM
- MAPT (microtubule associated protein tau)
- TDP1 (tyrosyl-DNA phosphodiesterase 1): Potency 2.9855 uM; Potency 4.7318 uM
